Organism: Homo sapiens
Source: ChEA3 tissue library, liver
Content: genes co-expressed with the factor in samples of this tissue

Co-expressed genes (300):
RP11-1059L18.1, CTC-360J11.6, GRAMD4P5, NPS, CT47A7, RP11-312P21.2, IGKV1OR9-1, AC007274.2, PRYP2, RP3-380C13.2, IGKV2-36, FAM166AP9, RP11-78E6.1, RP11-359P18.2, XXBAC-BPG299F13.16, VN1R32P, AC097463.1, RP11-147B8.3, GPM6BP1, GPM6BP2, RP11-275N1.3, RPL35AP4, RP1-207H1.2, RP3-377O6.2, RP11-419M24.2,
AC097463.2, IGHVIII-13-1, RP11-600G3.1, OR7E25P, CH17-212P11.5, OFD1P11Y, XKRYP4, XKRYP5, RP11-1113C11.2, CTD-2197M16.1, AC106883.1, RP11-483E23.5, OFD1P8Y, TRIM60P11Y, WBP1LP5, AC063979.1, RP11-492L8.1, USP17L5, USP17L27, USP17L28, USP17L29, USP17L30, AC023274.6, RP11-421E17.4, RP11-453N3.7,
GS1-410F4.5, TRBV17, IGLVIV-64, OR4A6P, CTA-125H2.3, COX6CP18, RP11-378N18.1, MTATP6P30, RP11-286H14.2, ABC9-43961700F1.1, AC004866.1, AC005042.1, AC006133.3, AC006499.9, AC007322.5, AC008622.1, AC008641.1, AC009121.1, LINC03052, AC010086.5, AC010154.2, AC010518.3, AC011380.1, AC012363.1, AC015818.6,
AC016734.1, AC018902.1, AC022210.1, AC023274.4, AC026449.1, AC027124.3, AC055866.1, AC063956.1, AC063956.2, AC069157.1, AC069499.1, AC073130.2, AC091304.1, AC098784.1, AC104581.1, AC105009.1, AC107399.1, AC126407.1, AC137675.1, AF196972.10, AL049872.1, AL135842.1, AL138751.1, AL158839.1, AL162426.1,
AL356135.1, AP001888.1, BPY2DP, CDY11P, CDY12P, CDY13P, CDY14P, CDY17P, CDY23P, CDY2B, CDY3P, CDY5P, CDY8P, CDY9P, CH17-184J24.2, CH17-184J24.3, CH17-184J24.4, CH17-184J24.5, CH17-220P3.1, CH17-220P3.2, CH17-220P3.3, CH17-223I5.10, CH17-223I5.7, CHEK2P4, COTL1P2,
CR759815.1, CR847794.1, CT476828.15, CT476828.7, CT476828.8, CTD-2031P19.4, CTD-2526L21.2, CTD-3093M3.1, CTD-3216D2.4, DASS-23B5.2, DASS-397D15.5, DEFB108A, DEFB114, DLGAP5P1, DNAJC19P2, DNAJC19P3, DUX4L1, DUX4L2, DUX4L21, DUX4L3, DUX4L5, DUX4L6, FABP5P13, FAM90A22, FCF1P9,
GU182339.6, GU182343.5, GU182353.5, GU182354.3, GU182354.5, GU182355.5, GU182358.3, HCG19P, HLA-N, HSFY6P, HSFY7P, HSFY8P, IGHD1-1, IGHD1-14, IGHD1-20, IGHD1-26, IGHD1-7, IGHD1OR15-1A, IGHD1OR15-1B, IGHD2-21, IGHD2OR15-2A, IGHD2OR15-2B, IGHD3OR15-3A, IGHD3OR15-3B, IGHD4-11,
IGHD4-17, IGHD4-23, IGHD4-4, IGHD4OR15-4A, IGHD4OR15-4B, IGHD5-12, IGHD5-18, IGHD5-24, IGHD5-5, IGHD5OR15-5A, IGHD5OR15-5B, IGHD6-13, IGHD6-19, IGHD6-25, IGHD6-6, IGHD7-27, IGHV1OR16-2, IGHVII-15-1, IGHVII-62-1, IGHVII-65-1, IGHVIII-22-2, IGHVIII-5-1, IGHVIII-67-2, IGKV2D-19, IGKV2D-36,
IGKV3D-34, IGLV3-31, IGLVI-42, IGLVVII-41-1, KB-1582A10.2, KRT18P53, KRTAP9-10P, KSR1P1, LL22NC03-23C6.15, MICG, MRPS16P3, MTCO1P56, MTCO2P3, MTND1P1, MTND2P3, MTND3P3, MTND4LP19, MTND6P1, NDUFA5P7, NEK4P1, NMTRS-TGA3-1, OR11H2, OR1M4P, OR2N1P, OR2U2P,
OR4A42P, OR4K13, OR51C4P, OR8I1P, PNPLA4P1, PRAMEF29P, RAB9AP5, RBBP4P6, RBMY2KP, REXO1L10P, REXO1L6P, REXO1L9P, RP1-169P22.2, RP1-37N7.7, RP1-66C13.2, RP11-100N3.2, RP11-105L10.1, RP11-109F19.1, RP11-121C1.1, RP11-1236K1.11, RP11-1437A8.2, RP11-144A16.5, RP11-145M9.2, RP11-157B13.1, RP11-157B13.10,
RP11-157B13.14, RP11-157F24.1, RP11-163O19.11, RP11-183E24.1, RP11-185J20.2, RP11-1O2.2, RP11-21I4.4, RP11-23E10.5, RP11-241N4.2, RP11-248E9.4, RP11-289I10.3, RP11-296L20.1, RP11-31A23.1, RP11-324E6.8, RP11-32B5.4, RP11-332E19.1, RP11-344N17.13, RP11-344N17.2, RP11-359P14.3, RP11-373F14.1, RP11-37O16.8, RP11-390C19.1, RP11-395E19.5, RP11-404J24.1, RP11-421H10.2,
RP11-432M8.4, RP11-435I10.6, RP11-441G8.1, RP11-450H5.3, RP11-463J7.1, RP11-467N20.6, RP11-467N20.8, RP11-475F14.1, RP11-483E23.12, RP11-485B17.9, RP11-500K19.2, RP11-529A4.10, RP11-529J17.5, RP11-52B19.8, RP11-534P19.1, RP11-536C10.22, RP11-536P16.11, RP11-536P16.3, RP11-539D10.1, RP11-552E4.4, RP11-552J9.13, RP11-567B20.1, RP11-586K12.5, RP11-586K12.7, RP11-627K11.5

Transcription factor: FERD3L (Fer3 like bHLH transcription factor)
